Organism: Homo sapiens
Source: ChEA3 tissue library, retina
Content: genes co-expressed with the factor in samples of this tissue

Co-expressed genes (300):
ABCG4, PACSIN1, MARCHF9, ASB8, PLEKHB1, DSCAML1, ENO2, AMIGO1, SNAP25, TAFA3, SNCB, USP2, GNAZ, SH3GL2, ZFR2, MADD, CAMK1D, ARL3, PCBP3, OR13J1, KCNIP2, SLC17A7, CIPC, DIRAS2, NAPB,
BICRAL, DNAJC27, TSPAN7, SNAP91, CAMTA1, COBLL1, SMAP2, TMEM108, CPNE6, HCN1, TRAC, OPN1SW, ANKRD33, PCARE, RTN4RL1, MAK, CEP120, CDS1, GNB5, DUSP8, STXBP1, SYNGR1, ZNF385B, ATP6V0A1, NXPH3,
NECAP1, MYL4, UBE2QL1, RASGRF1, TMCC2, LRIT2, DNAJC6, HPCAL4, EIF4E1B, LRTM1, RTBDN, DNM1, NCOA1, CASZ1, VOPP1, SLC32A1, SGIP1, GOLGA1, NEURL1, PTPRN, SCAMP5, RCAN2, FAM222A, AKNA, MEF2D,
HIPK1, GABRG2, SEPTIN4, AGAP1, CDK5R2, ESPN, NSF, STK35, RDH8, FAM120B, RNF157, SLC25A4, NRXN2, CNGB1, GUCA1C, ARR3, YPEL3, PLCD4, PPP1R3F, ABLIM2, LIN7B, RAP1GAP, IQSEC1, CNRIP1, SLC6A1,
PSD, GABRR1, TCEAL6, AMPH, NRTN, ATP6V1B2, SLC8A3, RCVRN, PPP2R5B, KCND3, DRD1, PDE6G, DTNBP1, SYNJ1, ABHD10, ARHGAP32, MT3, RAB3A, SYNDIG1L, RIMKLA, GAREM1, DPF3, KCNH2, JPH3, FAIM2,
SLC24A2, NEBL, TMEM59L, AP3M2, PWWP2A, ZNF385A, RP11-169I9.2, PRCD, SLC24A4, TULP1, GPR158, RP11-23J9.3, ATP1B2, TUSC2, ARHGEF11, PAIP2B, LGALSL, TMEM138, CTBP2, HLF, C1QL2, RETREG3, CPLX3, CAMK2B, SYT1,
CCDC136, SIK3, KCNB1, MAP1LC3A, LHFPL4, OPN1LW, BSPRY, SMIM45, RGS9BP, CFC1, VAMP2, KCNJ10, NRL, OSBP2, SUSD4, VDAC1, GABARAPL1, FEM1C, SAMD8, MEF2C, MAP4K1, RP11-4K3__A.3, ELMOD1, TOB2, SYN2,
COX7A1, ATXN1, FEV, RERE, ACHE, OPN1MW3, CAMK2D, TRAJ49, TMEM132C, GPR137B, BBOF1, CYGB, GLS2, GAD1, LAMP5, PDE6C, AKAP11, VPS37A, ALDOC, AGT, KAT5, PTPRN2, RP5-1187M17.10, IDH3A, GNG13,
EPB41L2, RP11-96L14.7, PROM1, LRIT1, BEX5, ESRRB, CDIP1, PLXDC1, LBHD1, SPOCK2, EFR3A, CDIPTOSP, EPHB6, FRMPD2, GABARAPL2, ASPHD2, BBS4, NGB, SPEF1, WNK2, CYTH1, GBA2, TLCD3B, PRRT1, IDI2,
ATP1A3, TCEAL2, NR1D1, CALY, CAMK2G, ZNF875, JAKMIP1, DRD2, PHF1, MTUS1, SNPH, SELENOK, AANAT, OXR1, BICDL1, CABP4, LRRC23, MAP7, RP1L1, C2CD2, PDZD2, STX3, DLGAP2, ADRB1, NIM1K,
SLC12A5, TCERG1L, DYNC1I1, RTP5, ATP8A2, ADD1, REEP6, UNC5A, MCF2, SLC6A9, ROGDI, MOAP1, SAXO5, ADCY8, LRTM2, GABRG3, GRIK1, CHRNA2, PPM1H, MAPK8IP2, ARHGAP44, PLPP7, PCDHAC2, PKP1, GRM1,
ZNF467, RAX2, NAT16, PLEKHM3, GLB1L2, PDE6D, SLC6A6, GNAO1, AFF2, PIP4P1, MAP7D2, CABP1, RDH12, PCP4L1, CX3CL1, KLHL11, MXRA7, SUSD6, MBNL2, ENDOV, WIF1, CBX4, PHC3, RNF6, GNAT1

Transcription factor: POU6F1 (POU class 6 homeobox 1)
